# L-glutamine catabolic process

Organism: Bos taurus
Source: Gene Ontology annotations
Aspect: biological process
Evidence codes: IBA biological aspect of ancestor; IEA electronic annotation

The chemical reactions and pathways resulting in the breakdown of L-glutamine.

Genes annotated directly (1):
- GLS2 (glutaminase 2): involved in, IBA

Genes annotated directly: involved in, IEA (4):
- OAT (ornithine aminotransferase)
- GLUD1 (glutamate dehydrogenase 1)
- PYCR1 (pyrroline-5-carboxylate reductase 1)
- PYCR3 (pyrroline-5-carboxylate reductase 3)

Identifier: GO:0006543
Synonyms: glutamine breakdown; glutamine catabolism; glutamine degradation
Parent terms: is a L-glutamine metabolic process; is a amino acid catabolic process; is a proteinogenic amino acid catabolic process
